Organism: Homo sapiens
Source: Enrichr library Rummagene signatures
Set type: gene sets mined from supplementary tables of open-access papers
Resource: https://rummagene.com/

Labelled down (15):
- ADGRB1 (adhesion G protein-coupled receptor B1)
- BBS4 (Bardet-Biedl syndrome 4)
- CEBPA (CCAAT enhancer binding protein alpha)
- DEGS1 (delta 4-desaturase, sphingolipid 1)
- DNAJC15 (DnaJ heat shock protein family (Hsp40) member C15)
- IGFBP7 (insulin like growth factor binding protein 7)
- KREMEN1 (kringle containing transmembrane protein 1)
- PBLD (phenazine biosynthesis like protein domain containing)
- PEG10 (paternally expressed 10)
- PGM1 (phosphoglucomutase 1)
- SFRP4 (secreted frizzled related protein 4)
- SHOX2 (SHOX homeobox 2)
- SOCS3 (suppressor of cytokine signaling 3)
- TNFAIP6 (TNF alpha induced protein 6)
- VEGFA (vascular endothelial growth factor A)

Gene list: PMC9538974-JCB 202111137 TableS3.xlsx-AD16 EX527 Down Genes GO BP-Unnamed 77
Study: PMC9538974
